PRKCZ-AS1
Homo sapiens, Enrichr library lncHUB lncRNA Co-Expression

Set type: genes whose expression correlates most with the named gene across public RNA-seq samples
Resource: https://amp.pharm.mssm.edu/lnchub/

Genes (100):
ATP6V1G2-DDX39B, NPIPB3, AGAP4, SFSWAP, ACIN1, MZF1, CLK2, MSANTD2, ZBTB17, CENPT, MTA1, FAM156A, EXD3, WDR90, ACAP3, PRKCZ, PABPN1, NPIPB4, FNBP4, BRF1, NPIPB13, LENG8, ZNF276, NPIPA1, ZNF513,
GOLGA6L10, SPACA4, TEPSIN, TBC1D3E, DVL1, ZNF133, CLASRP, ZBTB48, NPIPA9, FAAP20, YPEL3, CLCN6, FAM156B, NPIPA8, SH2B1, TAF1C, L3MBTL1, NPIPB11, ATXN7L2, ZNF783, FAM229A, SNRNP70, KRAS, ZNF316, SPG7,
KMT5C, LUC7L, AGAP6, ANKZF1, LY6G5B, SKI, CCNL2, CDK11B, ATG4B, MATCAP1, WDR6, GOLGA6L9, SLC35E2B, ATAT1, PLXNA3, E4F1, WDR27, NPIPA7, ING5, GOLGA6L4, NEURL4, CENATAC, TNFRSF25, UPF3A, NPIPA2,
NPIPA5, C1orf159, KHDC4, CFAP74, BCL2L2-PABPN1, GIGYF1, DPH7, PLXNB1, INTS11, TUBGCP6, CPSF1, ETFRF1, LMNTD1, PACS2, ARGLU1, NPIPA3, MROH1, CDK11A, ZNF692, KRTAP5-1, MIB2, KLHL17, DDX39B, NPIPB12, WASHC1
